# PMC2882122__F4

Organism: Homo sapiens
Source: Harmonizome dataset PFOCR Pathway Figure Associations 2023
Set type: pathway

Selection of expression patterns and activities of members of the cadherin superfamily in cancer (Pathway Figure Optical Character Recognition, )

Genes (11):
CDH1, CDH2, CDH5, GPI, LAT, DCHS1, PCDH11Y, AR, APC, CDH13, FAT4

Study: PMC2882122
Link: https://pfocr.wikipathways.org/figures/PMC2882122__F4.html
